# GOBP_REGULATION_OF_TRANSLATIONAL_TERMINATION

Organism: Mus musculus
Source: MSigDB 2026.2.Mm, GO biological process

regulation of translational termination

Members (6):
Etf1 Gspt1 Jmjd4 Ogfod1 Shfl Upf1

Exact source: GO:0006449
